Organism: Bos taurus
Source: Gene Ontology annotations
Aspect: biological process
Evidence codes: IEA electronic annotation

Genes annotated directly (1):
- AVIL (advillin): involved in, IEA

Further genes annotated to more specific terms (1):
- GH1 (growth hormone 1)

GO term: regulation of diacylglycerol biosynthetic process
Any process that modulates the frequency, rate or extent of diacylglycerol biosynthetic process.
Identifier: GO:1900480
Synonyms: regulation of diacylglycerol anabolism; regulation of diacylglycerol biosynthesis; regulation of diacylglycerol formation; regulation of diacylglycerol synthesis
Parent terms: is a regulation of lipid biosynthetic process
Regulates: regulates diacylglycerol biosynthetic process
Child terms with annotated genes: positive regulation of diacylglycerol biosynthetic process (1)
